microRNA set: FAM72A
Species: Homo sapiens
Database: miEAA, NPInter mature

microRNAs (2):
hsa-miR-130b-3p hsa-miR-877-3p
